Gene list: Kidney_CT1_Connecting Tubule Cell
Species: Homo sapiens
Database: Harmonizome dataset HuBMAP ASCT+B Annotations
Link: http://purl.obolibrary.org/obo/CL_1000768
Set type: cell type
Association: gene-cell type associations from curated genetic association studies
Measurement: association by various assays and literature curation

Genes (8):
- TRPV5 (transient receptor potential cation channel subfamily V member 5)
- CDH1 (cadherin 1)
- HSD11B2 (hydroxysteroid 11-beta dehydrogenase 2)
- SCN2A (sodium voltage-gated channel alpha subunit 2)
- CALB1 (calbindin 1)
- SCNN1G (sodium channel epithelial 1 subunit gamma)
- GATA3 (GATA binding protein 3)
- SLC8A1 (solute carrier family 8 member A1)
